Organism: Homo sapiens
Source: ChEA3 tissue library, breast
Content: genes co-expressed with the factor in samples of this tissue

Co-expressed genes (300):
ATP1A4, HAP1, AGBL4, GTF2IP7, TMEM266, NPFFR1, RP11-124D2.7, SLC19A4P, IGHVII-20-3, LRRC57, NMNAT1, ZNF554, BNIP3P28, AL354828.2, IDO2, BCL2L14, RP11-169L17.3, ZIM3, RP11-339B9.1, ZNF713, MTFMT, KCNG4, NPHP1, DAND5, LRTOMT,
CTD-3088G3.8, ZNF321P, CA5A, VSIG1, TCF23, ZG16, ZNF684, OR7D2, SLC26A8, AP006285.1, AP006285.2, HYKK, ZNF383, ZNF665, NLRP12, CCL16, MTCO1P25, RP1-296G17.3, CRPPA, RP11-58E21.1, ST8SIA5, OLAH, SLC25A34, NOS2P3, AP4S1,
CNBD2, MDS2, UQCRHL, AC110926.4, CYB5R5, SLC14A2, RP11-266I3.1, RP11-111M22.2, RP11-15G8.1, SAG, DRAXIN, ZNF556, MORN3, TERB1, AC156455.2, FAM153B, ART4, RP11-231P20.2, MC2R, GEMIN6, ACBD7, TMEM236, AC111200.2, KIF6, CTD-2521M24.4,
RP1-217P22.2, HYAL4, MRLN, WDR31, DACT3, CCNB3P1, RP11-586D19.1, RP11-307A17.2, ZNF283, ZNF347, C5AR2, CRX, CIBAR1P2, ZBTB8B, LAMB4, NUBPL, LRRTM4, CCDC38, ZNF726, ZNF674, AC016712.1, ASB18, C2orf92, OR51E2, MPLKIP,
ZNF396, GPR82, OLA1P3, SMIM31, RP11-308D16.2, LILRA5, SLC27A5, RP11-2I17.1, IZUMO1, ANKRD45, EFCAB11, ZNF850, CHST6, KCTD19, SEC14L6, AICDA, RASGRP3, KCNA7, CFAP92, HINFP, FRRS1L, HSPE1P10, TMEM116, AL354828.1, PCDHGA6,
SLC36A2, MED9, KCNJ5, ZNF583, CCR4, ANXA13, UNGP1, PRR19, TCERG1L, RNF125, CASP16P, SLC47A1, UNC13C, DPY19L2P2, CHRNA7, DHODH, IL10, CA6, SLC52A1, SLC24A4, PNLIPRP1, CFAP221, C2orf81, ZNF826P, MRPS17P1,
SPMIP8, AC025335.1, PAAF1, ZNF835, PRND, ZNF843, CTD-2651B20.5, ATCAY, PDE12, NME6, PRDM7, FOXL2NB, ZNF829, BSND, MCF2L2, NANOG, SIGLEC8, DCDC1, CRYBB2P1, SLC7A14, RP11-10O17.1, GALR1, INO80C, LASP1NB, CLLU1,
RPS6KA5, ZNF90P3, ZNF766, PSPN, MYL10, ZNF793, FRMPD1, CTC-281F24.3, CDHR4, C17orf75, DNAL1, PATE4, TSPAN10, CCDC62, DNAH9, RILPL2, RP11-266L9.1, ST18, LCTL, NOS1, SCN3B, CSTL1, SPACA9, PLCXD1, TRMT9B,
ZNF345, LRRC2, FBXO36, FCRL2, XPNPEP3, KIR3DX1, MSANTD1, ZNF567, GTF2IRD2, FBXL18, MYOZ3, CLNK, ASPA, XKR4, CCDC27, ABHD1, FLT3LG, CNR2, PCDH11Y, CYP17A1, LRRC36, KSR2, CATSPERG, SCAI, BCL2L15,
EIF1AY, PRR23C, ZNF490, CFAP68, SNX29P2, OTUD6A, MOGAT3, RP11-77H9.1, MTO1, CTB-134H23.3, NPAP1P3, FBXO48, ELMOD1, ARHGAP42P5, CCDC81, RP11-209M4.1, RP11-455G16.1, TCEANC2, MANSC1, STMND1, ZKSCAN3, LRMDA, APOBEC3D, AC008072.1, RP11-365F18.3,
ZNF677, ZNF844, TLCD3B, THAP6, RPS6P20, METTL2B, ARHGAP42P4, CPT1C, CDH8, CDH7, ARL11, UPB1, ZNF506, RFTN2, ZBTB8A, TRIM73, RP11-310N16.1, C16orf95, CREG2, ZNF225, PBOV1, CA14, PPP5D1P, ZNF430, GPALPP1,
CRIPTO3, MTND4P30, SYT5, ODAPH, ZNF483, CEACAM22P, ZNF774, TMIGD2, MTND2P12, CCDC150, CCDC158, LHFPL5, BRDT, CFAP20DC, RP11-452D2.2, HRH4, HMGB1P8, EXD1, AC074019.2, FAM221B, RP11-74M13.4, RP11-1348G14.1, LRRC37A9P, CCDC163, NSRP1

Transcription factor: ZNF716 (zinc finger protein 716)
